Organism: Homo sapiens
Source: DSigDB
Evidence: kinase inhibitor profiling, Roche panel

Targets (2):
- MAPKAPK5 (MAPK activated protein kinase 5): Ki 10.0 nM
- PLK1 (polo like kinase 1): Ki 10.0 nM

Compound: Kinome_2343
